nucleus (part 2 of 3)
Caenorhabditis elegans, Gene Ontology annotations

A membrane-bounded organelle of eukaryotic cells in which chromosomes are housed and replicated. In most cells, the nucleus contains all of the cell's chromosomes except the organellar chromosomes, and is the site of RNA synthesis and processing. In some species, or in specialized cell types, RNA metabolism or DNA replication may be absent.

Identifier: GO:0005634
Synonyms: cell nucleus
Parent terms: is a intracellular membrane-bounded organelle
Child terms with annotated genes: nuclear envelope (126); nuclear lumen (585); germ cell nucleus (10); pronucleus (3); nuclear protein-containing complex (646)
Aspect: cellular component
Further genes annotated only to more specific terms: 360
Evidence codes: EXP inferred from experiment; HDA high-throughput direct assay; IBA biological aspect of ancestor; IC inferred by curator; IDA direct assay; IEA electronic annotation; IMP mutant phenotype; ISS sequence or structural similarity; NAS non-traceable author statement; TAS traceable author statement

Genes annotated directly, continued:
- let-381: is active in, IBA | located in, IDA PMID:20335356; IEA
- let-418: is active in, IBA | located in, EXP PMID:11076750; EXP PMID:17466968; IEA
- let-502: located in, IDA PMID:10208747
- let-526: located in, IDA PMID:22119053; IEA
- let-611: located in, NAS PMID:16877568; IEA
- let-70: located in, EXP PMID:16628214; EXP PMID:26952214; IEA
- let-756: located in, IDA (part of body wall muscle cell; part of CAN) PMID:16495308; IEA
- let-765: is active in, IBA | located in, IDA PMID:20230814; IEA
- let-858 (Pre-mRNA-splicing factor CWC22 homolog): located in, IDA PMID:9136012; IEA
- lgg-1: located in, HDA (part of body wall muscle cell) PMID:21611156
- lim-4: is active in, IBA | located in, IDA PMID:26305787; IEA; ISS PMID:10421632
- lim-6: is active in, IBA | located in, IDA PMID:10068647; IEA
- lim-7: is active in, IBA | located in, IDA PMID:19116151; IEA
- lin-1: is active in, IBA | located in, IDA PMID:21596897; IEA
- lin-12: located in, NAS PMID:16530045; IDA PMID:22901814; IDA PMID:24512688; IEA
- lin-13: is active in, IBA | located in, IDA PMID:10880475; IDA PMID:16890929; IEA
- lin-14: located in, IDA PMID:11139502; IDA PMID:16314527; EXP PMID:1916264; IDA PMID:2922060; 1 more
- lin-15A: located in, IDA PMID:21196525; IEA
- lin-15B (Protein lin-15B): located in, NAS PMID:16322520
- lin-18: located in, IDA PMID:24975394
- lin-22: is active in, IBA | located in, IEA; ISS PMID:9247331
- lin-23: is active in, IBA | located in, IDA PMID:20053685
- lin-25: located in, IDA PMID:9806929; IEA
- lin-26: located in, IDA PMID:12686594; IDA PMID:7956818; IDA PMID:8787733; IEA
- lin-28: is active in, IBA | located in, IDA PMID:21297634
- lin-29: is active in, IBA | located in, EXP PMID:32223899; IDA PMID:8756296; IDA PMID:9334281; IDA PMID:9986728; 1 more
- lin-31: is active in, IBA | located in, IDA PMID:9604932; IEA
- lin-32: is active in, IBA | located in, IC PMID:11076762; IDA PMID:24589937; EXP PMID:31386623; EXP PMID:7800042; 1 more
- lin-35: located in, EXP PMID:15621535; EXP PMID:23347407; EXP PMID:25562820; IDA PMID:9875852; 1 more
- lin-37: located in, IDA PMID:17075059
- lin-39: located in, IDA PMID:9486792; IEA
- lin-40: located in, IDA (existence overlaps mitochondrial unfolded protein response) PMID:32789178; IEA
- lin-42: located in, IDA PMID:10550049; IDA PMID:16300753; IDA PMID:20843862; IEA
- lin-46: located in, IDA PMID:15073154
- lin-48: is active in, IBA | located in, IDA PMID:11532910; IEA
- lin-53 (putative histone-binding protein lin-53): is active in, IBA | located in, IDA PMID:9875852; IEA
- lin-54: is active in, IBA | located in, IDA PMID:17075059; IEA
- lin-56: located in, IDA (existence overlaps embryo development; existence overlaps larval development) PMID:21196525; IEA
- lin-61: is active in, IBA | located in, IDA PMID:17409073; IEA
- lin-8: is active in, IBA | located in, IDA PMID:16020796; IEA
- lir-3: located in, EXP PMID:28306505; IEA
- lit-1: is active in, IBA | located in, IDA PMID:15066285; EXP PMID:16077003; IDA PMID:17276345; IDA PMID:20624379; 3 more
- lrr-1: located in, IDA PMID:20978077; IDA (part of germ cell) PMID:21074724
- lsm-4: located in, IDA PMID:26150554; ISS; IEA
- lsy-2: part of, IMP (part of ASE) PMID:16291785
- M106.7: located in, NAS PMID:16877568; IEA
- mab-10: is active in, IBA | located in, IDA PMID:21862562; IEA
- mab-23: located in, IDA PMID:12231628; IEA
- mab-3: is active in, IBA | located in, IC PMID:9927589; IEA
- mab-31: located in, IDA PMID:20687916; IEA
- mab-5: located in, IDA PMID:8625851; IEA
- mab-9: is active in, IBA | located in, IDA PMID:10716947; IEA
- madd-3 (Protein kinase domain-containing protein;putative dual specificity protein kinase madd-3): is active in, IBA | located in, EXP PMID:27123983; IEA
- mafr-1: is active in, IBA | located in, IDA PMID:27986570; IEA
- mak-2: is active in, IBA | located in, IDA PMID:19737525; IEA
- math-33: is active in, IBA | located in, IDA PMID:23209443; IDA (part of intestinal cell) PMID:26154057; IDA PMID:32338603; ISS; 1 more
- mau-2: located in, ISS
- mbk-1: is active in, IBA | located in, EXP PMID:12618396; IEA
- mbr-1: is active in, IBA | located in, EXP PMID:16139210; IEA
- mcm-2: is active in, IBA | located in, IDA PMID:22249291; IEA
- mcm-3: is active in, IBA | located in, IDA PMID:22249291; IEA
- mcm-4: is active in, IBA | located in, IDA PMID:21146520; IEA
- mdl-1: is active in, IBA | located in, IDA (part of intestinal cell) PMID:27402359; IEA
- mdt-28: located in, EXP PMID:28603670; IEA
- mdt-29: located in, IEA; ISS PMID:15020414
- med-1 (GATA-type domain-containing protein): is active in, IBA | located in, IDA PMID:12142026
- mef-2: is active in, IBA | located in, IDA PMID:17170704; IEA
- mei-1 (Meiotic spindle formation protein mei-1): located in, IDA PMID:8027178
- mel-26: colocalizes with, ISS | is active in, IBA
- mel-28: located in, EXP PMID:16950114; EXP PMID:16950115; EXP PMID:27341616; IEA
- mep-1: is active in, IBA | located in, IDA PMID:12088146; IEA
- mes-2: is active in, IBA | located in, EXP PMID:9609829; IEA
- mes-3: located in, IDA PMID:11729149; IEA
- met-2: is active in, IBA | located in, IC PMID:17634190; IEA
- mett-10: is active in, IBA | located in, IDA PMID:19596901; IDA PMID:19752194; IEA
- mfap-1: located in, IDA (part of body wall muscle cell) PMID:22829783; IEA
- mif-3: located in, IDA PMID:11707322
- mig-32: located in, IDA PMID:19211678; IEA
- mig-38: located in, EXP PMID:22732572; IEA
- mig-39: located in, IMP (part of distal tip cell) PMID:25446539; IEA
- mis-12: located in, IDA PMID:17129783
- mix-1: located in, EXP PMID:11914278; EXP PMID:15557118; EXP PMID:18198337; EXP PMID:19119011; 2 more
- mls-1 (T-box transcription factor mls-1): is active in, IBA | located in, IDA PMID:21852953; IEA
- mls-2: is active in, IBA | located in, IDA PMID:16107479; EXP PMID:18508862; IEA
- mml-1: is active in, IBA | located in, IDA PMID:17826759; IDA PMID:24699255; IDA PMID:27001890; EXP PMID:27402359; 1 more
- mnk-1: is active in, IBA | located in, IDA PMID:19528325; IEA
- mnm-2: is active in, IBA | located in, IMP PMID:17916347; IEA
- moag-4: located in, IDA PMID:20723760; IEA
- mog-2: located in, IDA PMID:21504747; IEA
- mog-3: located in, IDA PMID:20478293; IEA
- morc-1: is active in, IBA | located in, EXP PMID:28535375; IEA
- mpk-1: is active in, IBA | located in, IDA PMID:18073423
- mre-11: located in, EXP PMID:11238374; IDA PMID:18267094; IEA
- mrg-1: located in, EXP PMID:17215300; EXP PMID:22172672; IEA
- mrt-1: is active in, IBA | located in, IC PMID:19779462; IEA
- mrt-2: located in, IC PMID:10646593; NAS PMID:12445383; IEA
- msh-5: is active in, IBA | located in, IMP PMID:11014811
- mstr-1: located in, HDA (part of body wall muscle cell) PMID:21611156
- mut-16: located in, IDA PMID:12906791
- mut-7: is active in, IBA | located in, IDA PMID:15653635
- mxl-1: located in, IDA (part of intestinal cell) PMID:27402359; IEA
- mxl-2: is active in, IBA | located in, EXP PMID:17826759; IDA PMID:27001890; IEA
- mxl-3: located in, IDA PMID:23604316; IDA PMID:29113111; IEA
- myrf-1: is active in, IBA | located in, NAS PMID:28441531; EXP PMID:33950834; IEA
- myrf-2: is active in, IBA | located in, NAS PMID:28441531; EXP PMID:33950834; IEA
- mys-1 (Histone acetyltransferase Tip60 homolog): is active in, IDA PMID:28794203 | located in, ISS; IEA
- nap-1: is active in, IBA | located in, IDA PMID:23255046; IEA
- ncbp-1: is active in, IBA | located in, NAS PMID:20436454; IEA
- ncbp-2: is active in, IBA | located in, NAS PMID:20436454; IEA
- nck-1: located in, IDA PMID:21443870
- ned-8 (Ubiquitin-like protein NEDD8): is active in, IBA | located in, IDA PMID:13679921; IEA
- nfi-1: is active in, IBA | located in, EXP PMID:18651662; IEA
- nfya-1: located in, IDA PMID:17574230; IEA
- nfya-2: located in, IDA PMID:17574230; IEA
- nfyb-1: located in, EXP PMID:17574230; IEA
- nfyc-1: is active in, IBA | located in, EXP PMID:17574230; IEA
- nhj-1: located in, IDA PMID:26949257
- nhr-114: is active in, IBA | located in, EXP PMID:18629017; IDA PMID:23499532; IDA PMID:33016879; IEA
- nhr-14 (Nuclear hormone receptor family member nhr-14): is active in, IBA | located in, IDA PMID:31532389; IEA
- nhr-2: is active in, IBA | located in, IDA PMID:22901814; IDA PMID:9133437; IEA
- nhr-22: is active in, IBA | located in, IDA PMID:18629017; IEA
- nhr-23: is active in, IBA | located in, IDA PMID:9521900; IEA
- nhr-25: located in, EXP PMID:10772806; IDA PMID:15314147; IDA PMID:15615786; IDA PMID:24348269; 2 more
- nhr-49: is active in, IBA | located in, HDA (part of body wall muscle cell) PMID:21611156; IDA PMID:25474470; IEA
- nhr-6: is active in, IBA | located in, IDA PMID:20506374; IEA
- nhr-60: is active in, IBA | located in, EXP PMID:17579999; IEA
- nhr-62: located in, EXP PMID:23935515; IEA
- nhr-67: is active in, IBA | located in, IDA (part of anchor cell) PMID:26506306; IEA
- nhr-69: is active in, IBA | located in, IDA PMID:22359515; IEA
- nhr-8: is active in, IBA | located in, IDA (part of intestinal cell) PMID:23931753; IEA
- nhr-80: located in, IDA PMID:21423649; EXP PMID:35021096; IEA
- nhr-86 (Nuclear hormone receptor family member nhr-86): is active in, IBA | located in, IDA PMID:20461074; IEA
- nipi-3: is active in, IBA | located in, EXP PMID:27927209; IEA
- nob-1: located in, IDA PMID:27472063; IEA
- nog-1 (Nucleolar GTP-binding protein 1): located in, IDA PMID:24552710
- nol-16: located in, HDA (part of body wall muscle cell) PMID:21611156
- nono-1: is active in, IBA | located in, HDA (part of body wall muscle cell) PMID:21611156
- nop-1: located in, IDA (existence starts and ends during interphase) PMID:22918944; IEA
- npl-4.1 (Nuclear protein localization protein 4 homolog 1): located in, IDA PMID:18723220; EXP PMID:18728180; IEA
- npl-4.2 (Nuclear protein localization protein 4 homolog 2): located in, IDA PMID:18723220; EXP PMID:18728180; IEA
- nrde-1: located in, IDA PMID:21901112
- nrde-2: located in, IDA PMID:20543824; IEA
- nrde-3: is active in, IBA | located in, IDA PMID:18653886; IEA | part of, IDA PMID:20543824
- nsy-7: located in, IDA PMID:19204119; IEA
- nth-1: is active in, IBA | located in, IEA; ISS PMID:19481506
- nuc-1: located in, TAS PMID:10716942
- numr-1 (PB1 domain-containing protein): located in, IDA PMID:20501697
- numr-2: located in, IDA PMID:20501697
- odr-7: is active in, IBA | located in, IDA PMID:11546744; IEA
- ogt-1: located in, IDA PMID:9083068; IEA
- oma-1: located in, EXP PMID:18854162; IEA
- pafo-1 (RNA polymerase II-associated factor 1 homolog): is active in, IDA PMID:24721716 | located in, NAS PMID:24721716; IEA
- pag-3: is active in, IBA | located in, IDA PMID:11923211; EXP PMID:9169852; IEA
- pal-1: located in, IDA PMID:22901814; IDA PMID:8861906; IEA
- par-5: located in, NAS PMID:16777605; IDA PMID:16860373; IEA
- parg-1: is active in, IBA | located in, IDA PMID:17188026; IEA
- pas-7: located in, IDA PMID:20405020; IEA
- pat-9: is active in, IBA | located in, IDA PMID:22616817; IEA
- pax-1: is active in, IBA | located in, IDA PMID:20714352; IEA
- pax-3: is active in, IBA | located in, IDA PMID:26953187; IEA
- paxt-1: is active in, IBA | located in, IDA PMID:24462208
- pcn-1: located in, IDA PMID:19146848; ISS; IEA
- pdk-1: located in, IDA PMID:10364160
- peb-1: located in, EXP PMID:11203704; IDA PMID:12095247; EXP PMID:15165844; IEA
- pes-1: is active in, IBA | located in, IDA PMID:8162851; IEA
- pes-10: located in, IDA PMID:7607073; IEA
- pgm-2 (PGM_PMM_I domain-containing protein;Phosphoglucomutase-2): located in, HDA (part of body wall muscle cell) PMID:21611156
- pha-2: located in, IDA PMID:15282157; IEA
- pha-4: is active in, IBA | located in, IDA PMID:12095247; IDA PMID:17476212; IDA PMID:9584117; EXP PMID:9649499; 1 more
- phf-5 (PHD finger-like domain-containing protein 5A): located in, IDA PMID:12359262
- phm-2: is active in, IBA | located in, EXP PMID:30965033; IEA
- pid-1: located in, IDA PMID:24696453; IEA
- pid-3: located in, IDA PMID:31216475; IEA
- pie-1: located in, IDA PMID:15987734; IDA PMID:18202370; EXP PMID:30279189; IDA PMID:8751440; 1 more
- pigc-1: located in, HDA (part of body wall muscle cell) PMID:21611156
- pin-2: located in, IDA PMID:9885243; IEA
- pir-1: located in, EXP PMID:33378643; IEA
- plk-1: is active in, IBA | located in, IDA PMID:10660671; EXP PMID:22018922; IEA
- plk-2: is active in, IBA | located in, NAS PMID:11092748; EXP PMID:22018921; EXP PMID:22018922; EXP PMID:30383754; 1 more
- plp-1: is active in, IBA | located in, IDA PMID:19084000; IEA
- pmk-1: is active in, IBA | located in, IDA PMID:20133945; EXP PMID:20369020; IDA (existence overlaps cellular response to metal ion) PMID:28632756; IEA
- pmk-3: is active in, IBA | located in, IDA PMID:11703092; IDA PMID:15707898; EXP PMID:26657059; IEA
- pola-1: located in, IEA; ISS PMID:9851916
- polh-1: is active in, IBA | located in, IDA PMID:19111656; IEA
- pop-1: located in, IDA PMID:10380924; IDA PMID:12810601; IDA PMID:15649465; IDA (part of somatic gonad precursor; existence overlaps gonad development) PMID:16198291; 9 more
- pot-1: located in, EXP PMID:23390606; EXP PMID:24297748; IEA
- pps-1: located in, EXP PMID:16497669; IEA
- pqe-1: is active in, IBA | located in, IDA PMID:12486229; EXP PMID:22870397; IEA
- pqm-1: is active in, IBA | located in, IDA PMID:23911329; IDA PMID:29949773; IDA (existence overlaps defense response to Gram-negative bacterium) PMID:31532389; IEA | part of, IDA (existence overlaps larval stage) PMID:27401555
- pqn-21: located in, IDA PMID:19234598
- pqn-53: located in, HDA (part of body wall muscle cell) PMID:21611156
- prde-1: is active in, IBA | located in, EXP PMID:24696457; EXP PMID:25373775; IEA
- prmt-5: is active in, IBA | located in, IDA PMID:19521535; IEA
- pros-1: is active in, IDA (part of amphid sheath cell; part of phasmid sheath cell; part of excretory cell) PMID:27402188; IBA | located in, IEA
- prp-40: located in, HDA (part of body wall muscle cell) PMID:21611156; IEA
- pry-1: is active in, IBA | located in, IDA PMID:12023307; EXP PMID:16077004; IEA
- psa-3: located in, IDA PMID:16824957; IEA
- ptp-5.1 (Tyrosine-protein phosphatase domain-containing protein): located in, IDA PMID:19528325
- qui-1: located in, IDA PMID:14988722; IEA
- rad-51: located in, IDA PMID:12684824; IEA
- rad-54.L: is active in, IBA | located in, IDA PMID:22383942; IEA
- rae-1: located in, EXP PMID:22357847; IEA
- rbbp-5: located in, EXP PMID:21698137; ISS; IEA
- rbm-22: located in, HDA (part of body wall muscle cell) PMID:21611156; IEA
- rbr-2: is active in, IBA | located in, IDA PMID:20555324; IEA
- rcan-1: is active in, IBA | located in, ISS PMID:12684004
- rcq-5: is active in, IBA | located in, IDA PMID:14642561; IEA
- rec-8: located in, IDA PMID:12827206; EXP PMID:21856158; IEA
- ref-1: is active in, IBA | located in, IDA PMID:16376329; IEA
- ref-2: is active in, IDA PMID:12091304; IBA | located in, EXP PMID:19386265; EXP PMID:35660370; IEA
- rfl-1: is active in, IBA | located in, IDA PMID:19528325; IEA
- rfp-1: is active in, IBA | located in, IDA PMID:14732404; IEA
- rmh-1 (RecQ-mediated genome instability protein 1 homolog): located in, IDA PMID:27011106; IDA PMID:34252074; NAS PMID:34252074; IEA
- rmif-2: located in, IDA PMID:34252074; NAS PMID:34252074; IEA
- rnf-113 (putative E3 ubiquitin-protein ligase rnf113): located in, HDA (part of body wall muscle cell) PMID:21611156
- rnf-5: located in, IDA PMID:15210732
- rnp-4: located in, IDA PMID:14706697; IEA
- rnp-9: is active in, IBA | located in, IDA PMID:25061667
- rnt-1 (Runt-related transcription factor rnt-1): is active in, IBA | located in, EXP PMID:16226243; IDA PMID:16236764; IDA PMID:17933794; IEA | part of, IDA (part of seam cell) PMID:31740621
- rpa-1: located in, IDA PMID:15798199; IDA PMID:16319925; EXP PMID:30383754; IEA
- rpac-19: located in, NAS PMID:16877568; NAS PMID:36941254; IEA
- rpac-40 (DNA-directed RNA polymerases I and III subunit RPAC1): located in, NAS PMID:16877568; NAS PMID:36941254; IEA
- rpb-10: located in, NAS PMID:16877568; NAS PMID:36941254; IEA
- rpb-12: located in, NAS PMID:16877568; NAS PMID:36941254; IEA
- rpb-5: located in, NAS PMID:16877568; NAS PMID:36941254; IEA
- rpb-6: located in, NAS PMID:16877568; NAS PMID:36941254; IEA
- rpb-8: located in, NAS PMID:16877568; NAS PMID:36941254; IEA
- rpc-1: located in, NAS PMID:16877568; IEA
- rpc-11 (DNA-directed RNA polymerase subunit;TFIIS-type domain-containing protein): located in, NAS PMID:16877568; IEA
- rpc-2: located in, NAS PMID:16877568; IEA
- rpc-25 (DNA-directed RNA polymerase III subunit RPC8): located in, NAS PMID:16877568; IEA
- rpn-10: is active in, IBA | located in, IDA (part of intestinal cell; part of pharyngeal cell; part of hypodermal cell; part of germ line) PMID:26828939; IEA
- rpn-2: is active in, IBA | located in, IDA PMID:18502617
- rpn-6.1: located in, IDA PMID:12810918
- rpoa-1: located in, NAS PMID:36941254; IEA
- rpoa-12: located in, NAS PMID:36941254
- rpoa-2: located in, NAS PMID:36941254; IEA
- rpoa-49: located in, NAS PMID:36941254
- rsd-2: located in, IDA (existence overlaps WBls:0000041; part of germ cell) PMID:25258416
- rsp-1: located in, IDA PMID:10906451; IEA
- rsp-2: located in, IDA PMID:10906451; IEA
- rsp-4: located in, IDA PMID:10906451; IEA
- rsp-5: located in, IDA PMID:10906451; IEA
- rsp-6: located in, IDA PMID:10906451; IEA
- rsr-2: located in, EXP PMID:23754964; IEA
- rsy-1: located in, IDA PMID:19286562
- rtcb-1: is active in, IBA | located in, IDA (part of intestinal cell) PMID:25366321; IEA
- rtfo-1: is active in, IDA PMID:24721716 | located in, HDA (part of body wall muscle cell) PMID:21611156; NAS PMID:24721716; IEA
- ruvb-1: located in, IDA PMID:25437307; IEA
- ruvb-2: located in, IDA PMID:25437307; IEA
- sacy-1: located in, IDA PMID:22887816; IEA
- saeg-1: located in, IDA PMID:21573134; NAS PMID:21573134; IEA
- saeg-2: is active in, IBA | located in, IDA PMID:21573134; NAS PMID:21573134; IEA
- sam-10: is active in, IBA | located in, IDA PMID:21115607; IEA
- san-1: is active in, IBA | located in, IDA PMID:14605367
- sax-1: located in, IDA PMID:10982409; IEA
- sbp-1: is active in, IBA | located in, IDA PMID:22035958; IDA PMID:33370778; IEA | part of, IDA PMID:28710073
- scc-1: located in, IDA PMID:11390355; IDA PMID:12808038; IDA PMID:12827206; IEA
- scc-2: located in, IDA PMID:21856158; IEA
- scc-3 (Cohesin subunit scc-3): is active in, IBA | located in, IDA PMID:12827206; EXP PMID:14499625; IEA
- sdc-1: is active in, IBA | located in, EXP PMID:11937488; IEA
- sdc-3: located in, IDA PMID:9056777; IEA
- sea-1: is active in, IBA | located in, IDA PMID:16139225; IEA
- sea-2: located in, IDA PMID:21471153; IDA PMID:23666922; IEA
- sel-7: located in, IDA PMID:15020414; IEA
- sel-8: located in, IDA PMID:10830967; IDA PMID:10884418; NAS PMID:16530045; IEA
- sem-2: is active in, IBA | located in, IDA PMID:21307099; IEA
- sem-4 (Spalt-like protein sem-4): is active in, IBA | located in, IDA PMID:22493276; IEA
- set-1: is active in, IBA | located in, IDA PMID:12119097; IEA
- set-17: located in, EXP PMID:29702639; IEA
- set-2: located in, IDA PMID:11729150; IDA PMID:25124442; IEA
- set-25 (Histone-lysine N-methyltransferase set-25): located in, EXP PMID:22939621; IEA
- set-26: is active in, IBA | located in, EXP PMID:22212395; EXP PMID:29714684; IEA
- set-6 (Histone-lysine N-methyltransferase set-6): located in, EXP PMID:32103178; IEA
- set-9: is active in, IBA | located in, EXP PMID:22212395; EXP PMID:29714684; IEA
- seu-1 (Protein seu-1): located in, IDA PMID:17716643; IEA
- sex-1: is active in, IBA | located in, IDA PMID:9823896; IEA
- sfrp-1: located in, HDA (part of body wall muscle cell) PMID:21611156
- sgk-1: located in, IDA (part of neuron) PMID:15068796; IEA
- sgo-1: located in, EXP PMID:30293721; IEA
- shc-1: located in, IDA PMID:18832074; IEA
- sig-7: is active in, IBA | located in, IDA PMID:27541139; IEA
- sir-2.1: is active in, IBA | located in, IDA PMID:16280150; IDA PMID:16777605; NAS PMID:16777605; EXP PMID:26598553; 2 more
- skn-1: is active in, IBA | located in, IDA (part of intestine; part of hypodermis; part of ASIL; part of ASIR) PMID:12869585; EXP PMID:22216003; EXP PMID:26920757; EXP PMID:27528192; 5 more | part of, IDA PMID:16166371
- sld-5: located in, IDA PMID:21981920; IEA
- sma-1 (Spectrin beta chain): located in, IDA PMID:21868609
- sma-3: located in, IDA PMID:12397107; EXP PMID:21408209; IDA PMID:25480452; IEA
- sma-9: is active in, IBA | located in, IDA PMID:14627718; IDA PMID:16790477; IEA
- smc-3: located in, IDA PMID:12827206; EXP PMID:21856158; EXP PMID:21957461; IEA
- smc-4: located in, EXP PMID:11914278; IEA
- smc-5: is active in, IBA | located in, EXP PMID:20661436; IEA
- smc-6: is active in, IBA | located in, EXP PMID:20661436; IEA
- smcl-1: is active in, IBA | located in, EXP PMID:28301465; IEA
- smg-2: located in, IDA PMID:16914455
- smg-4: located in, IDA PMID:11368911; IEA
- smg-5: located in, IDA PMID:16914455
- smk-1: located in, IDA PMID:16530049; IEA
- smo-1: is active in, IBA | located in, EXP PMID:25475837; IEA
- smu-1 (Smu-1 suppressor of mec-8 and unc-52 protein): located in, IDA PMID:11438655; EXP PMID:15254247; IEA
- smu-2: is active in, IBA | located in, IDA PMID:15254247; IEA
- snpc-4: located in, EXP PMID:25373775; IEA
- somi-1: located in, IDA PMID:21979920; IEA
- sor-3: is active in, IBA | located in, IDA PMID:17215367; IEA
- spat-1: is active in, IBA | located in, IDA PMID:20823068
- spd-1: located in, IDA PMID:15458647
- spe-11: located in, IDA PMID:8565851
- spe-44: is active in, IBA | located in, EXP PMID:22570621; IEA
- sphk-1 (Sphingosine kinase 1): located in, ISS
- spop-1: is active in, IBA | located in, EXP PMID:34593637; IEA
- spr-2: is active in, IBA | located in, IDA PMID:11114162; IEA
- spr-5 (Lysine-specific histone demethylase 1): is active in, IBA | located in, IDA PMID:19379696; IEA
- spt-16: located in, IDA PMID:30336114; IEA
- sptf-3: is active in, IBA | located in, IDA PMID:23851392; IDA PMID:26434722; IEA
- ssup-72: located in, EXP PMID:26588990; IEA
- sta-1: is active in, IBA | located in, IDA PMID:16401427; IDA PMID:16873887; IEA
- sta-2: is active in, IBA | located in, IDA PMID:21575913; IDA PMID:31735670; IEA
- strd-1: located in, IDA PMID:20023164; IEA
- sumv-1: is active in, IBA | located in, IDA PMID:24882710; IEA
- sup-35 (Regulator of microtubule dynamics protein 1): located in, IDA PMID:19521497
- sup-37: is active in, IBA | located in, IDA PMID:22542967; IEA
- supr-1: located in, IDA PMID:25194163
- sut-1: located in, IDA PMID:17576746
- sut-2: is active in, IBA | located in, IDA PMID:19273536; IEA
- swsn-4: is active in, IBA | located in, EXP PMID:11030341; EXP PMID:27207389; IEA
- swsn-7: located in, EXP PMID:24421384; IEA
- syd-9 (Zinc finger protein syd-9): is active in, IBA | located in, EXP PMID:16803962; IEA
- sydn-1: located in, EXP PMID:28087624; IEA
- syp-2: located in, IDA PMID:12967565
- sys-1: colocalizes with, IDA (existence overlaps mitotic prometaphase) PMID:25819561 | located in, IDA PMID:17296929; IDA PMID:17567664; EXP PMID:19386265; IDA PMID:19427847; 2 more
- szy-20: located in, IDA PMID:19081077
- T01C3.2: located in, HDA (part of body wall muscle cell) PMID:21611156; IEA
- T26E3.6: located in, IDA PMID:19528325
- taf-1: located in, IDA PMID:14726532; IEA
- taf-10: located in, IDA PMID:11566890; IDA PMID:14726532; IEA
- taf-12: located in, IDA PMID:18854162; IEA
- taf-4: located in, IDA PMID:11566890; IDA PMID:14726532; EXP PMID:18854162; IEA
- taf-5: located in, IDA PMID:14726532; IEA | part of, IDA PMID:12458202
- taf-9 (Transcription initiation factor TFIID subunit 9): located in, IDA PMID:11566890; IEA
- tam-1: located in, IDA PMID:10580003
- tank-1: located in, IDA PMID:19104912; IEA
- tax-6: located in, IDA PMID:17673661
- tbp-1 (TATA-box-binding protein): located in, IDA PMID:11030349; IDA PMID:8415761; IEA
- tbx-2: is active in, IBA | located in, IDA PMID:16701625; IEA
- tbx-37: is active in, IBA | located in, IDA PMID:15056620; IEA
- tbx-38 (T-box protein 38): is active in, IBA | located in, IDA PMID:15056620; IEA
- tbx-7: is active in, IBA | located in, IEA; ISS PMID:7774921
- tbx-8: is active in, IBA | located in, IDA PMID:15066124; IDA PMID:15102704; IEA; ISS PMID:7774921
